# GO0008286 insulin receptor signaling pathway

Organism: Mus musculus
Source: miEAA, miRWalk GO mature

microRNAs (25):
mmu-let-7b-5p, mmu-miR-101a-3p, mmu-miR-124-3p, mmu-miR-126a-3p, mmu-miR-139-5p, mmu-miR-145a-5p, mmu-miR-149-5p, mmu-miR-15a-5p, mmu-miR-17-5p, mmu-miR-190a-5p, mmu-miR-19b-3p, mmu-miR-223-3p, mmu-miR-26a-5p, mmu-miR-297a-5p, mmu-mir-29a, mmu-miR-301b-3p, mmu-miR-30e-5p, mmu-miR-324-3p, mmu-miR-340-5p, mmu-miR-34b-5p, mmu-miR-425-5p, mmu-miR-486a-5p, mmu-miR-709, mmu-miR-758-3p, mmu-miR-7b-5p
